# acacetin

Organism: Homo sapiens
Source: DSigDB
Evidence: PubChem bioassay activity

Targets (16):
- CYP2C19 (cytochrome P450 family 2 subfamily C member 19)
- CASP3 (caspase 3)
- CFTR (CF transmembrane conductance regulator): AC50_uM 50.0 uM
- SENP6 (SUMO specific peptidase 6)
- SMAD3 (SMAD family member 3): Potency 10.0 uM
- NR0B1 (nuclear receptor subfamily 0 group B member 1)
- CYP1A2 (cytochrome P450 family 1 subfamily A member 2)
- RAB9A (RAB9A, member RAS oncogene family): Potency 3.1623 uM
- TDP1 (tyrosyl-DNA phosphodiesterase 1): Potency 23.715 uM
- CYP2D6 (cytochrome P450 family 2 subfamily D member 6 (gene/pseudogene)): Potency 12.5893 uM
- CYP3A4 (cytochrome P450 family 3 subfamily A member 4): Potency 2.5119 uM; Potency 3.1623 uM; Potency 7.9433 uM
- HIF1A (hypoxia inducible factor 1 subunit alpha): Potency 0.7943 uM
- GSK3A (glycogen synthase kinase 3 alpha): AC50_uM 4.207 uM
- SENP7 (SUMO specific peptidase 7)
- SMARCA2 (SWI/SNF related BAF chromatin remodeling complex subunit ATPase 2)
- SENP8 (SUMO peptidase family member, NEDD8 specific)
